Organism: Bos taurus
Source: Gene Ontology annotations
Aspect: biological process
Evidence codes: IEA electronic annotation

Genes annotated directly (2):
- DUT (deoxyuridine triphosphatase): involved in, IEA
- A0ABI0P0L4: involved in, IEA

Further genes annotated to more specific terms (8):
- A0ABI0NL44
- CDADC1 (cytidine and dCMP deaminase domain containing 1)
- CMPK2 (cytidine/uridine monophosphate kinase 2)
- DTYMK (deoxythymidylate kinase)
- RRM1 (ribonucleotide reductase catalytic subunit M1)
- SHMT1 (serine hydroxymethyltransferase 1)
- TK1 (thymidine kinase 1)
- TYMS (thymidylate synthetase)

GO term: pyrimidine deoxyribonucleotide biosynthetic process
The chemical reactions and pathways resulting in the formation of a pyrimidine deoxyribonucleotide, a compound consisting of nucleoside (a pyrimidine base linked to a deoxyribose sugar) esterified with a phosphate group at either the 3' or 5'-hydroxyl group of the sugar.
Identifier: GO:0009221
Synonyms: pyrimidine deoxyribonucleotide anabolism; pyrimidine deoxyribonucleotide biosynthesis; pyrimidine deoxyribonucleotide formation; pyrimidine deoxyribonucleotide synthesis
Parent terms: is a pyrimidine nucleotide biosynthetic process; is a pyrimidine deoxyribonucleotide metabolic process; is a 2'-deoxyribonucleotide biosynthetic process
Child terms with annotated genes: dUMP biosynthetic process (2); dUDP biosynthetic process (2); dUTP biosynthetic process (1); dTMP biosynthetic process (5); dTDP biosynthetic process (2); dTTP biosynthetic process (3); pyrimidine deoxyribonucleotide salvage (1)
